Set: GOMF_DYSTROGLYCAN_BINDING
Species: Homo sapiens
Database: MSigDB 2026.2.Hs, GO molecular function
Description: dystroglycan binding
Exact source: GO:0002162

Members (12):
- PLEC (plectin)
- LARGE2 (LARGE xylosyl- and glucuronyltransferase 2)
- CLASP1 (cytoplasmic linker associated protein 1)
- CLASP2 (cytoplasmic linker associated protein 2)
- AGR3 (anterior gradient 3, protein disulphide isomerase family member)
- MAP2 (microtubule associated protein 2)
- SNTA1 (syntrophin alpha 1)
- DAG1 (dystroglycan 1)
- AGRN (agrin)
- VCL (vinculin)
- AGR2 (anterior gradient 2, protein disulphide isomerase family member)
- DMD (dystrophin)
